Organism: Gallus gallus
Source: Gene Ontology annotations
Aspect: biological process
Evidence codes: IBA biological aspect of ancestor; IEA electronic annotation

Genes annotated directly (4):
- ATP6V0A1 (ATPase H+ transporting V0 subunit a1): involved in, IBA; IEA
- ATP6V1G1 (ATPase H+ transporting V1 subunit G1): involved in, IBA; IEA
- ATP6V1G3 (ATPase H+ transporting V1 subunit G3): involved in, IBA
- ATP6V1H (ATPase H+ transporting V1 subunit H): involved in, IBA

Genes annotated directly: involved in, IEA (6):
ATP6AP2, ATP6V0A4, ATP6V0C, ATP6V1A, ATP6V1C1, ATP6V1D

GO term: synaptic vesicle lumen acidification
The acidification of the synaptic vesicle lumen via transport of protons into the vesicle. The resulting electrochemical gradient powers neurotransmitter loading.
Identifier: GO:0097401
Synonyms: synaptic vesicle lumen pH reduction; synaptic vesicle proton loading
Parent terms: is a establishment of localization in cell; is a neuron cellular homeostasis; is a proton transmembrane transport; part of synaptic vesicle maturation; part of synaptic vesicle cycle
